# ciliary base

Organism: Drosophila melanogaster
Source: Gene Ontology annotations
Aspect: cellular component
Evidence codes: IBA biological aspect of ancestor; IDA direct assay

Area of the cilium (also called flagellum) where the basal body and the axoneme are anchored to the plasma membrane. The ciliary base encompasses the distal part of the basal body, transition fibers and transition zone and is structurally and functionally very distinct from the rest of the cilium. In this area proteins are sorted and filtered before entering the cilium, and many ciliary proteins localize specifically to this area.

Genes annotated directly (1):
- INPP5E (Inositol polyphosphate 5-phosphatase E): is active in, IBA | located in, IDA PMID:26723017

Genes annotated directly: is active in, IBA (6):
- Ttc26 (Tetratricopeptide repeat domain 26)
- CG14367 (uncharacterized protein)
- Dlish (Dachs ligand with SH3s)
- nompB (no mechanoreceptor potential B)
- Dnali1 (Dynein axonemal light intermediate chain 1)
- IFT20 (Intraflagellar transport 20)

Identifier: GO:0097546
Synonyms: cilial base; cilium base; flagellar base; flagellum base
Parent terms: is a cellular anatomical structure; part of cilium
